CHLOROFORM CTD 00005639
Homo sapiens, Enrichr library DSigDB

Set type: genes related to a drug: targets, kinase assay hits, perturbation signatures and literature links
Resource: http://tanlab.ucdenver.edu/DSigDB/DSigDBv1.0/

Genes (14):
ABCB1 CCL2 CXCL8 CYP2E1 GNAI1 HAVCR1 HCN2 KCNH2 NFKB1 RELA RGS12 SCN5A TP53 VNN1
